# presynaptic cytosol

Organism: Homo sapiens
Source: Harmonizome dataset SynGO Synaptic Gene Annotations
Set type: biological term
Association: gene-biological terms associations from curated gene annotations
Measurement: association by literature curation

Genes (54):
SENP6, CALM2, ERC1, USP14, FBXO45, TRIM9, CSNK2B, GDI1, CALB1, CALM3, OGT, PPT1, FMR1, PRKCG, BAIAP2, SUMO2, ANKS1B, PIAS3, SH3GL2, C9orf72, NSF, PPFIA2, MARCKS, LRRK2, SLC25A16,
SNCB, RAPH1, PPP3CC, CALM1, APEX1, PNKD, ARL6IP5, HNRNPAB, NCS1, SUMO1, SENP5, SENP1, UBE2I, PRKCE, STXBP1, TNK2, CAMK2A, SYT1, MARCKSL1, PRKCB, SENP7, FUS, SUMO3, STXBP5, PIAS1,
CTBP2, PRKCA, RABEP1, HTT
